# MKX (mohawk homeobox)

Organism: Homo sapiens
Source: ChEA3 tissue library, urinary
Content: genes co-expressed with the factor in samples of this tissue

Co-expressed genes (300):
ESX1, NKX6-3, PNMA5, OXTR, USP7, NXF2B, RP11-543P15.1, GAGE2A, LY6K, MOK, AC016708.2, RNF182, BRF2, UNC93B5, SF3B4, SLC10A4, RNASEH1P2, AC012512.1, NEK2P4, TYMS, GAGE12J, RPL10P15, TUBB8B, AXL, MED15P8,
SMG5, SLC25A24P2, RBM24, IGFBPL1, FAM167A, CLEC2L, CKAP2L, CAP2, RSU1P1, WNT5B, MYOD1, FMN2, INSYN2B, RP11-433A19.2, NUP153, UBQLN4, IQGAP3, DAQB-143M3.10, RP11-364B14.3, GNRHR2P1, RWDD4P2, UNC93B2, NF1P8, RUMY3, FOSL1,
RP11-125O5.2, HDGF, AC008268.2, RP11-159J3.1, AC243734.1, FGF5, FOXM1, MAGEA1, ARHGEF2, ERCC2, MCUR1, PRDM13, SAP130, NXF2, HMSD, BTN1A1, SNRNP200, GPAT2, DTNBP1, CAND2, FSD1, RP4-613B23.5, SV2A, UAP1, TEAD4,
UBAP2L, DEK, PHF19, CTAG2, RP5-961K14.1, SAGE1, PLPBP, COMMD1, RFLNA, CH17-262O2.1, ERLIN2, RPSAP53, NCAPD2, LMNB2, ELOVL2, TUBB6, IPO5, TPM3, SF3A1, CDKN2C, KCNQ5, HMGA1P1, CDCA8, SNRPEP6, SMPD4,
POLR3C, FHP1, SNX18P7, ANKRD33B, FAM178B, HSPA8P1, PRUNE1P1, CDKN2A, MARCHF4, MYBL2, PKN3, CT45A5, TMPRSS15, HMGB2, TP53TG3E, RP11-512M8.5, PRDM8, C2orf69P3, R3HDM1, COTL1, DNMT1, RUMY2, VENTXP5, MTCO1P42, MAGEA5P,
RP11-321N4.5, AC138035.3, AC254952.1, PRCC, LRIG1, ZC3H7A, RAD54L, SAP25, MYO3A, C5orf58, RP11-388K12.3, NUP62, SNRPGP2, TDRKH, MRPL9, ODAD2P1, RANBP9, CENPIP1, SLCO1B7, CKS1B, AC006011.4, ODAD2, NCAPH, VIM, PIP5K1A,
E2F3, VPS72, GRAMD4P8, CLSPN, CCT3, NUP188, AFAP1, MED15P4, KIFC1, KIF24, FBLN2, RP11-474G23.1, RAET1K, MAGEA6, ZWINT, VGLL2, TUBG1, LHX2, TOE1, CSTF2T, RUVBL2, CIT, CYP4F27P, UBE2SP1, CT45A10,
MAGEA10, SF3A3, H2BC19P, AC090498.1, MCIDAS, FZD2, THBS2, YBX1, CT45A1, GLI2, TMEM186, HNRNPD, KIRREL3, RP11-831H9.11, UHRF1, FAF1, LMNA, RHOQP1, RP11-702C7.1, PA2G4, TAF15, PARP4P1, ILF2, HJURP, NOL7,
NDC80, USP14, PLAAT1, TENM3, SUMO1P3, RFX5, CCNF, RAX, RP11-589F5.4, SRGAP2D, AL021546.6, PRR11, SYDE1, KIF20A, LLFOS-48D6.2, C4orf46, NBPF6, RNF220, TDRD9, PAX6, RAB3B, RUSC1, RANGAP1, ELAVL2, ZNF804A,
POC1A, HNRNPF, RPL39P5, SUSD5, SMG9, GOLGA8H, NUF2, GPATCH4, TROAP, EIF4EP2, RP11-453D16.2, EXOSC10, TUBA1B, DCLRE1B, ARHGAP11A, TWIST1, HSPA8, CHAF1A, RP11-536C10.13, C9orf40, RAVER1, CEP85, SLCO1B3, INCENP, ATP5F1AP2,
AP3D1, ALG1L6P, AC073610.5, PPM1E, SAC3D1, CLEC16A, EIF4A1P4, CHD1L, RNASEH1P1, RHNO1, DENND4B, TRAIP, KHSRP, CDC20, AC114776.1, AC243687.1, PPM1G, SUPT16H, RP11-281P11.1, KMT5A, BUB1, RPL36AP45, PTBP1, POMGNT2, CCT5,
RP11-466G12.2, SPMAP2L, PSMD4, DROSHA, ZFHX4, DAW1, KIF2C, MAGEA3, IPO4, TPX2, DAP3, TRIP13, CH507-236L23.2, CH507-338C24.2, DAMA-236L13.20, ATP5MC1P4, ZFP57, CENPO, TMEM74, TARS2, NUCLEOLIN, B4GALNT1, MAP7D3, STIL, AC002398.9
